Disease: Spondyloepimetaphyseal Dysplasia, Aggrecan Type
Species: Homo sapiens
Database: Rat Genome Database disease ontology annotations
Identifier: DOID:9001088
Synonyms: SEMDAG; SEMD, Aggrecan Type
Parent terms: is a bone development disease; is a Craniofacial Abnormalities
Evidence codes: EXP inferred from experiment; IAGP association of genotype and phenotype

Genes annotated directly (1):
- ACAN (aggrecan): EXP from CTD; IAGP from ClinVar; IAGP from OMIM; 5 more
